microRNA set: positive regulation of 1-phosphatidylinositol-4-phosphate 5-kinase activity (GO:0090216)
Species: Homo sapiens
Database: miEAA, GO Annotations indirect mature

microRNAs (4):
- hsa-miR-218-5p
- hsa-miR-26b-5p
- hsa-miR-331-3p
- hsa-miR-34a-5p
